# TGIF1 (TGFB induced factor homeobox 1)

Organism: Homo sapiens
Source: ChEA3 tissue library, skin
Content: genes co-expressed with the factor in samples of this tissue

Co-expressed genes (300):
F11R, CORO2A, SYT7, SINHCAF, FOXA2, CD24, FAM169A, BAIAP2L1, UPP1, TMC4, SPINT2, TDRP, UNC5B, GTPBP2, TRIB3, TBL1Y, ARFGEF3, NMRK2, ZFP42, TMEM61, ESRP1, STK26, FUT3, ERICH2, C22orf23,
N4BP3, KCMF1, CLDN7, EPB41L4B, XPR1, EPCAM, LURAP1L, HTR7, PCDHAC2, JARID2, AREG, USP44, VEGFA, ARHGAP8, NR6A1, ARID3B, PITPNM3, MAP7, FUT1, SMIM10L2A, BNIP3P9, CDH1, RAB11FIP4, PCK2, DUSP5,
MTNR1A, FBXO2, PCDHAC1, ANXA3, SNRPN, NALF2, TCEA1, MEX3C, PRSS45P, CYP2S1, OTX2, YBX2, PLEKHG6, CRIP3, EVPLL, NSUN7, USP43, VRTN, SOCS7, CLDN12, CDH3, MAP1LC3B, SEL1L3, APELA, SLC44A4,
HSPA5, MID1IP1, OCIAD2, ARG2, LHX5, PPP1R15A, RP5-862P8.2, MISP, CA7, ZNF204P, LIN28A, SELENOV, PAWR, LSR, RASL11B, CSNK2A1, COL4A6, TMEM125, ERRFI1, HYOU1, KCNQ1, LNX2, FNBP1L, SALL4, SPINT1,
PROKR1, UNC5D, TUNAR, LAMB3, PIPOX, SLC3A2, LIN28B, LAMP3, NKX1-2, GLS2, ITLN2, GABRB3, HBEGF, GRID2, NKAIN1, ASNS, MKNK2, RASGEF1A, RP1-302G2.5, TTC9, TAFA4, ARL5B, DTNB, LRRC8A, VWDE,
JPH4, TRIM71, JPH1, RP5-1155K23.4, MARK1, RP5-1187M17.10, RAB17, RHPN2, TSLP, GFPT1, PHC1, CDS1, EPHA1, DGKK, CAMKV, SHANK2, L1TD1, KIF21B, IER3, PRKAB2, NDRG1, SYT6, CRIPTO, MMP15, OR7E22P,
GCLC, DSG2, STRBP, LMTK3, MAP3K9, RIMS4, TRIB1, ERN1, GULP1, BHLHA15, PPM1J, RP11-434D2.11, CTD-2649C14.1, UCMA, FZD5, TNFRSF10B, KLHDC7A, ZSCAN10, SCN4A, JPH3, CENPVL1, RP11-141O19.1, PDE9A, CTH, PKP2,
ABRACL, TNNI3, CDCP1, ANKRD18CP, TAS2R6P, AP1M2, CNMD, NANOG, CRYGEP, ETNK2, FGF11, CDYL, SCG3, KLKB1, LHFPL4, CCDC92B, KRTCAP3, POLR3G, UGP2, CECR2, PCDH1, HOMER1, ZDHHC19, ZNF468, PHC1P1,
CHMP1B, SESN2, GALNT3, ZNF649, RP11-495P10.9, KDM5B, HCN4, WNK3, DDIT4, RP11-544M22.13, OSBPL10, IGSF21, TMEM45B, CHST4, PAK1, GALNT17, SLC2A3, TERF1, ZNF185, LLNLF-191C12.1, HCG4B, SYBU, CTD-2331H12.5, AASS, PSPH,
RASSF6, MANBA, CCNB1IP1, VASH2, AC013268.3, BCR, SLC38A1, PDYN, CNTNAP2, KDF1, GOLGA2P10, NAP1L3, FAM163B, FRAS1, RP11-255A11.4, IL33R, MAPK6, SLC7A3, ZIC5, MT1H, GALNT7, LRFN2, HID1, LPAR3, SLC29A2,
ZDHHC22, CRB3, DNMT3B, PRKCZ, CBS, SOWAHB, RCOR2, KCNG3, LRRC61, IDH1, NLN, NFE2L1, ITGA3, SMPDL3B, SERP1, BEND4, C16orf96, ADM2, ACRBP, TOM1L1, NLRP2, IFNLR1, FGFR4, PRSS46P, RAB3C,
ANOS1, GRB7, ZIC3, PROKR2, JAKMIP2, NHERF1, SEPHS1, PRSS50, ESCO1, ZSCAN18, KIF1A, RAB39B, PLS1, ARL4D, MFSD6L, HLA-K, LARP7, DPPA4, TRAF3IP2, NKX2-8, PROSER2, LRP11, OVOL2, PPP4R4, EPHA2
